# ZNF80 (zinc finger protein 80)

Organism: Homo sapiens
Source: ChEA3 tissue library, circulatory
Content: genes co-expressed with the factor in samples of this tissue

Co-expressed genes (300):
RP11-144C15.1, MRPL37P1, RP11-178C3.6, ZNF101P2, RP11-439K3.4, H2BW2, SMPD4P1, ABCG5, RP11-767N6.2, CTSG, RP5-1053E7.2, NSRP1P1, RP13-483F6.2, HIF1AP1, ALK, TSPAN32, RP11-829H16.5, CLEC4A, AF277315.13, RP3-323K23.3, PABPC1P3, RP3-437C15.1, RP11-640N20.1, RP11-249C24.12, AC011816.1,
RP11-262M14.2, OR5K2, RFPL2, AC254995.1, HPCAL4, RP11-454H13.1, TBCAP3, ZNF165, RP11-537I16.2, AC010150.1, TRAJ26, RP11-187E13.3, CTLA4, RP11-511B7.1, TRAJ53, TRBV14, HSPE1P18, RP11-328L11.1, SUMO1P1, TRAV26-1, CLECL1, RP11-161H23.8, CH17-262O2.2, IL27, RAD1P2,
PDCD1, RP11-496H1.1, TRAV13-1, CD1C, CCNT2P1, APOOP5, RPL30P1, AC087651.2, ATP13A5, FMO4, TNFRSF18, CXorf65, KB-1410C5.4, OFD1P13Y, EIF1P4, CRIP1P4, PABPC1P5, RP3-403A15.1, H2BW1, FAM209B, ZNF8-ERVK3-1, FXYD7, IPMKP1, HPGDS, RP11-307O1.1,
ABHD17AP3, CYCSP55, CRIP1P2, RP11-402J7.2, AMZ2P2, RP11-478C6.4, TRGV3, MYL11, RP11-206L10.8, CCL15, CTD-2017D15.1, KRASP1, HLA-DRB2, EIF1P5, AKR1C7P, FPR2, AC104843.4, RPL7AP12, RPS29P13, RP11-77K12.7, RP4-612B18.3, AC073551.1, S100A8, AC090154.1, FAAH2,
RP11-344N17.11, RP11-490K7.4, RP4-539M6.18, NIPA2P2, FCER1A, RP11-164N20.2, FGF21, CYP2F1, AL138479.3, CTD-3141N22.1, RP11-504P24.5, CYP2D7, AC208162.1, AC225828.1, AC254847.1, KRTCAP3, CCT4P2, OR10AE3P, AC105052.1, CCL19, RP11-183C12.1, RPL38P4, RP11-356M17.1, RP11-753C18.8, RP11-108B14.4,
RP11-577H5.1, AF165138.7, SNRPGP1, ZNF57, EEF1A1P39, ALG10, OR8S1, CELA2A, RP11-490D19.8, CTC-463N11.1, AC006445.6, AL355480.3, ARSF, RP11-216N21.1, SMIM1, CTC-559E9.6, TRAF6P1, RP11-497K15.1, TBX19, RP11-209A2.1, TRGVB, USP9YP3, RP11-91I11.1, RP11-666A8.11, C9orf50,
NDUFB4P9, RPL21P40, ZNF14, XXBAC-BCX105G6.12, RP11-446E24.4, RFX4, AL353898.1, CTA-242H14.1, RP11-122C5.2, LYLDT1, TMEM210, RP4-736I12.1, YWHAEP7, SIRPB3P, CYCSP46, RPL23AP58, RP11-654E17.2, RP11-686D22.6, RP11-365O16.1, ELOCP32, PAX3, RP11-270C12.3, RP11-104C4.6, AC005517.3, COX4I1P2,
RP11-25H11.1, RP11-364B6.2, FRG1KP, COX7CP1, RP11-259P15.1, RP11-451M19.2, RPL35AP19, PPIAP20, CFAP96, RP11-502F1.2, RP11-436J20.1, TIMM17BP1, PRKCQ, BCRP3, NPIPA3, OTOG, TAGAP, RAC1P1, XX-CR54.1, HNRNPA1P3, CTD-2651B20.5, AC006445.7, MIA2, RP11-112N19.1, YWHAZP6,
RPL29P25, DYNLL1P6, LCT, SLC6A11, BEST2, RP11-254B13.4, SEPTIN7P3, CYP4F30P, PINLYP, TRGV10, LSM3P3, AC096649.1, CCDC77, MRPS21P3, SPTLC1P5, IGSF22, RP11-157F20.1, RPS3AP1, CFAP52, CASP16P, OR1J1, AIPL1, RP11-321A17.3, SH2D1A, TRGV2,
RPL36AP6, C10orf143, CTB-31N19.4, RP11-485C11.1, RPL21P107, RPL12P30, RPL5P20, RP11-959I15.1, CDC42P6, FLACC1, CTB-51E13.1, EIF5P1, RPS26P34, ZDHHC4P1, IPO7P1, RPL21P136, RPL31P59, MICOS10P2, RP11-23J18.1, AC108925.1, CTD-2182N23.1, APOC2, RP11-175I6.1, RP3-481F12.1, RP11-641C17.1,
LTB, TMEM92, OFD1, RP5-890O15.3, RP11-66N5.2, UBBP3, ARMC8P1, RPL35P9, CTB-88F18.3, MRPL42P4, PROX2, ADGRG4, RP11-193F5.4, AC005086.1, AC098828.3, HMGB1P22, ZNF81, LPAL2, CTC-498M16.3, HLA-DRB8, RPL17P1, RP11-290D2.5, RPS8P6, IMMP1L, RP11-569A2.2,
TP53AIP1, DMRT1, CFHR3, HIGD1AP10, MCHR2, HMGN3P1, ADA, RP13-824C8.2, TRAV12-3, NPM1P22, EIF1P3, STON1-GTF2A1L, RP11-162A23.5, AC068831.11, VWA7, DSG3, RP11-363H12.1, TRAV18, AC093106.4, RP11-631M6.2, RPL21P42, DOK2, ARMH1, RP3-399J4.2, RP11-290L7.5
